Organism: Candida albicans SC5314
Source: Gene Ontology annotations
Aspect: biological process
Evidence codes: IBA biological aspect of ancestor

Genes annotated directly (1):
- CAALFM_C400880WA (tRNA adenylyltransferase): involved in, IBA

GO term: tRNA 3'-terminal CCA addition
Post-transcriptional addition of the terminal 3' CCA sequence to a tRNA which does not encode this sequence within the primary transcript. CCA addition proceeds by the sequential addition of CTP, CTP, and then ATP to the 3' end of the tRNA, yielding a diphosphate with each nucleotide addition.
Identifier: GO:0001680
Parent terms: is a tRNA 3'-end processing
